# RSC-type complex

Organism: Aspergillus nidulans FGSC A4
Source: Gene Ontology annotations
Aspect: cellular component
Evidence codes: IBA biological aspect of ancestor; IEA electronic annotation

A SWI/SNF-type complex that contains a bromodomain containing-protein, such as yeast Rsc1 or Rsc4 or mammalian PB1/BAF180. The RSC complex is generally recruited to RNA polymerase III promoters and is specifically recruited to RNA polymerase II promoters by transcriptional activators and repressors; it is also involved in non-homologous end joining.

Genes annotated directly (1):
- ANIA_03448 (putative RSC complex subunit (RSC1)): part of, IBA; IEA

Genes annotated directly: part of, IBA (6):
- ANIA_01217 (homeobox domain-containing protein)
- ANIA_01219 (putative nuclear localization protein)
- ANIA_01929 (putative chromatin remodeling complex subunit (Rsc9))
- ANIA_04239 (chromatin structure-remodeling complex subunit RSC7)
- ANIA_04320 (putative RSC complex subunit Sfh1)
- ANIA_07297 (uncharacterized protein)

Identifier: GO:0016586
Synonyms: PBAF complex; Polybromo- and BAF containing complex; SWI/SNF complex B
Parent terms: is a SWI/SNF superfamily-type complex
